Organism: Mus musculus
Source: CellMarker 2.0
Tissue: Caecum
Condition: normal

Marker genes (1):
- Krt20 (keratin 20): experiment (PMID 35365634)

Cell type: Mature enterocyte, Caecum
Papers: Defining the early stages of intestinal colonisation by whipworms. Nature communications 2022 (PMID 35365634)
